GO term: sphingolipid biosynthetic process
Species: Dictyostelium discoideum
Database: Gene Ontology annotations
Description: The chemical reactions and pathways resulting in the formation of sphingolipids, any of a class of lipids containing the long-chain amine diol sphingosine or a closely related base (a sphingoid).
Identifier: GO:0030148
Synonyms: sphingolipid anabolism; sphingolipid biosynthesis; sphingolipid formation; sphingolipid synthesis
Parent terms: is a sphingolipid metabolic process; is a lipid biosynthetic process
Child terms with annotated genes: glycosphingolipid biosynthetic process (1); ceramide biosynthetic process (9); sphingoid biosynthetic process (7)
Aspect: biological process
Evidence codes: IBA biological aspect of ancestor; IDA direct assay; IEA electronic annotation; ISS sequence or structural similarity

Genes annotated directly (5):
- DDB_G0268928 (phosphoesterase, PA-phosphatase related-family protein): involved in, IDA PMID:39286488
- desA (dihydroceramide desaturase): acts upstream of or within, ISS | involved in, IEA
- ksrA-1 (3-dehydrosphinganine reductase): involved in, IEA; ISS; IBA
- ksrA-2 (3-dehydrosphinganine reductase): involved in, IEA; ISS; IBA
- sptB (serine C-palmitoyltransferase subunit): acts upstream of or within, ISS

Genes annotated directly: involved in, IBA (11):
DDB_G0270312 DDB_G0271066 DDB_G0272012 DDB_G0274669 DDB_G0277569 DDB_G0278113 DDB_G0278683 DDB_G0289057 DDB_G0289061 eloA sre1

Further genes annotated to more specific terms (13):
crsA, dcd2A, dcd2B, DDB_G0269908, pspA, sgkA, sgkB, sgkC, sgmA, sgmB, sgmC, sgmD, sptA
